Organism: Homo sapiens
Source: Enrichr library BioPlex 2017
Set type: proteins that physically interact with the named protein or belong to its complex
Resource: http://bioplex.hms.harvard.edu/

Genes (11):
- CAPN13 (calpain 13)
- FMNL1 (formin like 1)
- FNDC4 (fibronectin type III domain containing 4)
- KCTD17 (potassium channel tetramerization domain containing 17)
- MMP26 (matrix metallopeptidase 26)
- PPP1CA (protein phosphatase 1 catalytic subunit alpha)
- PPP1CC (protein phosphatase 1 catalytic subunit gamma)
- RSPH9 (radial spoke head component 9)
- TAFA3 (TAFA chemokine like family member 3)
- TOX4 (TOX high mobility group box family member 4)
- ZFP41 (ZFP41 zinc finger protein)

Gene set: PPP1R10
